# regulation of cell shape

Organism: Xenopus tropicalis
Source: Gene Ontology annotations
Aspect: biological process
Evidence codes: IBA biological aspect of ancestor; IEA electronic annotation; ISS sequence or structural similarity

Any process that modulates the surface configuration of a cell.

Genes annotated directly (3):
- ermn (ermin): acts upstream of or within, IEA | involved in, IBA
- plxnb1 (plexin B1): acts upstream of or within, IEA | involved in, IBA
- popdc1 (popeye domain cAMP effector 1): acts upstream of or within, ISS

Genes annotated directly: acts upstream of or within, IEA (6):
palm2akap2 rhou palm3 palm palmd rhov

Genes annotated directly: involved in, IBA (32):
- rhobtb1 (Rho related BTB domain containing 1)
- phip (pleckstrin homology domain interacting protein)
- rac3 (Rac family small GTPase 3)
- LOC100485014 (merlin)
- msn (moesin)
- LOC100493774 (myosin-10)
- brwd1 (bromodomain and WD repeat domain containing 1)
- nf2 (NF2, moesin-ezrin-radixin like (MERLIN) tumor suppressor)
- plxnd1 (plexin D1)
- rhog (ras homolog family member G)
- cdc42ep4 (CDC42 effector protein 4)
- rhog2 (RHOG family member 2)
- cdc42ep5 (CDC42 effector protein 5)
- rhobtb2 (Rho related BTB domain containing 2)
- fmnl1 (formin like 1)
- cdc42ep1 (CDC42 effector protein 1)
- cdc42ep2 (CDC42 effector protein 2)
- brwd3 (bromodomain and WD repeat domain containing 3)
- cdc42ep3 (CDC42 effector protein 3)
- fam171a1 (family with sequence similarity 171 member A1)
- LOC116408406 (rho-related BTB domain-containing protein 2-like)
- ezr (ezrin)
- rdx (radixin)
- LOC733735
- myh7b (myosin, heavy chain 7B, cardiac muscle, beta)
- XB5822256 (provisional ortholog of CDC42 effector protein 2)
- rac2 (Rac family small GTPase 2)
- plxnb3 (plexin B3)
- fmnl3 (formin like 3)
- plxnc1 (plexin C1)
- plxnb2 (plexin B2)
- myo10 (myosin 10)

Further genes annotated to more specific terms (3):
parva, parvb, parvg

Identifier: GO:0008360
Parent terms: is a regulation of cell morphogenesis; is a regulation of biological quality
Child terms with annotated genes: establishment or maintenance of cell polarity regulating cell shape (3)
